Organism: Rattus norvegicus
Source: miEAA, GO Annotations indirect mature

microRNAs (1):
rno-miR-92a-3p

microRNA set: intracellular pH reduction (GO:0051452)
